Chromosome 16p13.3 duplication
Homo sapiens, Enrichr library Rare Diseases AutoRIF ARCHS4 Predictions

Set type: genes associated with a disease
Resource: https://amp.pharm.mssm.edu/geneshot/

Genes (200):
ATP9A, DDR1, ULK1, SYT7, NFIC, MLLT6, CAMTA2, MECP2, CHD3, PKD1, CAPN15, RERE, ABCA2, PTPRS, TMEM94, LMTK3, PCNX3, SIN3B, BTBD2, PTPN23, LARP1, ANAPC2, PLXNB2, DYNC1H1, LTBP3,
ADGRB2, LMTK2, SRRM2, GDI1, ITPK1, PIP5K1C, HERC2P2, TNPO2, NUMA1, ZBTB4, EP400, MYO15B, KCNC3, ADGRL1, DDX17, NISCH, SLC25A23, BSN, DNAJB2, NR2C2, PACS2, DGKZ, SPTBN1, GSE1, PPIP5K1,
AKT1, INF2, ZMIZ2, LENG8, KIF1A, CLIP2, ACAP3, MAST2, MINK1, MED13L, TAOK2, RP11-1212A22.1, SPTBN2, DGCR2, CEP170B, NFIX, SPTAN1, CELSR2, KMT2B, RAP1GAP, MAP3K10, HECTD4, RUSF1, RP5-1187M17.10, AC138969.4,
ATXN7L3, HUWE1, PRR12, ASPNAT, HCFC1, TAF1C, MEGF8, PLXNB1, NEURL4, MTCL2, SNRNP70, SCAF1, ZNF592, BLTP2, MPRIP, ARHGEF34P, GNAO1, SYNGAP1, ARF3, B4GALNT4, ACIN1, HIP1R, DNM2, CLSTN3, TNRC18,
NCOR2, PIEZO1, FAIM2, HERC2, NRXN2, DLG4, INTS1, SH3GLB2, SREBF2, WNK1, RALGDS, PRPF8, HIPK2, CIC, KIFC2, HSF4, RAI1, PCDHGC3, TMEM259, ZC3H7B, TNK2, TEF, SGSM2, TBC1D9B, SKI,
MAPK8IP1, MYH14, CUL9, ZER1, INPPL1, KAT2A, NPIPA1, DNM1, UBR4, HCN2, REPIN1, SRCAP, RP11-958N24.1, KLC2, PRRC2B, CABIN1, HTT, MCF2L, MGRN1, MTSS2, MAN2C1, PLXNB3, SEC16A, GCN1, GPRC5B,
TRIO, COBL, SCD5, ADD1, PRRC2A, TLE2, TOM1L2, SBF1, CDC42BPB, MROH1, GAK, ATXN2L, AGAP1, SCRIB, SMARCC2, ZSWIM8, MAPK8IP3, ARHGAP35, MCM3AP, PKD1P6, CDK18, NDRG2, GABBR1, SPTBN4, TRRAP,
GBF1, FAM168A, MICAL3, KCNC1, ARHGEF17, UPF1, CICP14, THRA, HID1, WNK2, TPPP, ATN1, VPS13D, PI4KA, DVL3, KDM5C, PKD1P1, DAB2IP, KMT2D, MADD, SUPT6H, INTS3, NACC2, ANKRD52, SYMPK
